Organism: Mus musculus
Source: miEAA, miRTarBase mature

microRNAs (6):
- mmu-miR-24-3p
- mmu-miR-30e-5p
- mmu-miR-34b-5p
- mmu-miR-362-5p
- mmu-miR-758-3p
- mmu-miR-7b-5p

microRNA set: Nsd1
